# arteriosclerosis obliterans

Organism: Homo sapiens
Source: Harmonizome dataset DISEASES Text-mining Gene-Disease Association Evidence Scores
Set type: disease
Association: gene-disease associations from automated text-mining of biomedical literature
Measurement: association by text-mining

Genes (53):
PTGIR, TBPL1, CD34, MIR27B, ZFYVE9, ZC3H12D, PPBP, SELP, HGFAC, PF4, CD63, ROCK2, NDN, CEL, FGF2, CA6, VCAM1, MIR21, VEGFA, MIR222, ICAM1, MIR210, SERPINC1, CALCR, IL32,
MIR221, CYP2A6, ACE, CFD, INS, MET, ALB, PROM1, PLG, OR4F29, PLAU, CXCL12, MCAM, CCR6, APOB, CRP, JAG1, COG2, CLU, C4A, COL2A1, EDN1, SOX9, CYP2C19, SERPINE1,
APOA1, KNG1, LCAT
